Organism: Mus musculus
Source: DoRothEA, low-confidence levels D and E
Confidence scale: A (highest, curated) to E (lowest, predicted from motifs or co-expression)

Confidence E, positive mode of regulation (919):
Dnase1l2, Xkr8, Arap1, Dut, Mri1, Il11ra2, Ssbp4, Atp6v1g2, Nisch, Usp40, Mospd3, Fn3k, Cdh24, Mamstr, Slc25a42, Ocel1, Cct6a, Eif2d, Arhgef25, Zfp524, Trappc2l, Stat3, Ltb, Iqsec1, Tmem175,
Oprl1, Chd3, Thap7, Tnk2, Unk, P2rx7, Nprl2, Smarcal1, Lpcat4, Cdpf1, Kifc2, Hmgn3, Calm3, Phpt1, Rarg, Fam177a2, Zfyve19, Zfhx2, Stx12, Ranbp10, Card19, Clec11a, Recql5, Zfp512, Psmc1,
Npdc1, Tmie, Atf6, Mex3b, Spatc1l, Mettl21a, Cc2d1a, Pdzd7, Tbck, Utp15, Ccdc47, Mta3, Rad9a, Sirt3, Tfrc, Dennd6b, Lrrc59, Zfp688, Pcbp4, Prkcsh, Fbf1, Ccdc120, Ccm2, Lrfn1, Trappc5,
Tmem205, Ccnyl1, Nmnat3, Cdip1, Uqcc1, Men1, Prpsap1, Lrrc37a, Eif4g1, Robo3, Piwil4, Tsr1, Cracr2b, Rab3a, Gabbr1, Khdc1b, Ctbp1, Sema4f, Ankrd39, Stmn3, Ccdc159, Commd3, Hspa1b, Cdv3, Mettl25b,
Acrbp, Bricd5, Tecr, Ciz1, Nip7, Dema1, Traip, Llgl1, Fam228b, Xylt2, Hif1a, Aagab, Ttll3, Kcnc4, Ptch2, Arhgap33, Ltbp3, Pde12, Arvcf, Mmp15, Arl2, Thap3, Tedc1, Pacs2, Ypel3,
Them6, Bscl2, Ddah2, C030006K11Rik, 4931414P19Rik, Ppp1r3f, Dcp1b, Atp5if1, Urb2, Rbm4b, Pex6, Cd27, Nr1h3, Sptbn4, Agap3, Ppp1r3e, Dhx58, Haghl, Zfp637, Serp2, Smo, Six5, Bola1, Bzw1, Rras,
Creld1, Smyd3, Pno1, Pced1a, Baiap3, Seh1l, Tbx6, Ankrd23, Atp2a2, Ribc1, Psmd11, Acd, Mrpl48, Zfp692, Aip, Stk11, Ccdc61, Nyap1, Galm, Naaladl1, Mill1, Eno2, Nat14, Nudt17, Bysl,
Nbeal2, Tmem107, Miip, Crmp1, Bcat2, Slc27a1, Zmynd10, Trim65, Adam33, Cldn15, Ppcdc, Rnf215, Sirt2, 2310033P09Rik, Fcsk, Psme3, Cep89, Klkb1, Dnali1, Spaca9, Bzw2, Ints11, Lsm12, Spef1, Sirt4,
Chst12, Klhl22, Slc5a2, Gjc2, Smyd5, Unc119, Vps28, Hexim2, Agfg1, Ilf2, Ppp2r3d, Sema6c, Pced1b, Slc41a3, Mettl26, Zfp771, Pheta1, Mpnd, Endov, Madcam1, Nxnl2, Tmem42, Cand2, Abcb9, Pmm2,
Dbp, Fndc11, Cul7, Gpatch4, Cdipt, Rhpn1, Fam177a, Klhdc9, Ppm1m, Itgae, Hcn3, Slc46a1, Hnrnpr, Uckl1, Egfl7, Slc12a9, Zfy1, Cxxc1, Irf4, Irf3, Dmap1, 2310011J03Rik, Inppl1, Atp1a1, Crip1,
Ccdc74a, Gpr137, Arhgef33, Ucn, Asprv1, Ccs, Cops7b, Mcrip1, Fuz, Dyrk1b, Timm23, Nubp2, Txnrd1, Pdzd4, Lyl1, Catspere1, Thbs3, Pias4, Psd, Kctd7, Vamp2, Rcor2, Trmt6, Proca1, Gnl2,
Dnal4, Ubqln1, Ptdss2, Isyna1, Kyat1, Arcn1, Lman2l, Vrk3, Ppp2ca, Gusb, Uqcc6, Ppp1r37, Gfer, Pxmp4, Kmt5c, Stx16, Epor, Slc26a11, Ghdc, Metrn, Pagr1b, 6820408C15Rik, Lime1, Lig1, Ssty1,
Zc4h2, Scrn2, Pld6, Klhdc3, Iars1, Hvcn1, Gck, Prr14, Cyb561a3, Gpsm1, Dtx3, Npr2, Ift27, Rnaseh1, Zfyve21, Sugp1, Enkd1, Zfp444, Mllt6, Actr2, Paox, Anks3, Dnajb2, Zfp248, Larp4,
Fbxo46, Repin1, Babam1, Snph, Amd2, Hemk1, Maged2, Tmem218, Hs1bp3, Nop53, Lrrc23, Iffo1, Coq10b, Map2k5, Spag8, Klhl33, Tceanc, Zfy2, Pih1d1, Tbc1d10c, Zfp78, Vps26b, Utp4, Flrt1, Prkrip1,
Mapk1ip1, Sh3glb2, Mapk3, Capn10, Txlnb, Skida1, Etf1, Mxd4, Tmem74b, Tsks, Trim3, Apba3, Bend5, Pak4, Plaa, Cpt1c, Dffb, Stard3, Cdk5rap3, Rccd1, Fam89b, Cep131, Rab5a, Bmp4, Zcwpw1,
Hsd17b1, Ell2, Frat1, Trp53i13, Trip12, Gas6, Mycbpap, Phldb3, Marchf9, Lrrc20, Iqsec2, Mroh6, Thyn1, Lrrc27, Hdhd3, Dgcr6, Pogz, Brf1, Clstn1, Cby1, Pnma8b, Dmpk, Tmcc2, Ccdc24, 2310061I04Rik,
Wdr27, Coq4, Pan2, Rnaseh2a, Sigirr, Usf2, Cygb, Ankrd13d, Tmem185a, Frs3, Peg12, Mtarc2, Csnk1a1, Rusc1, Nfyc, Prrt3, Hinfp, Eeig1, Cep250, Llgl2, Igsf8, Dnajc4, Nicn1, Rnaset2a, Mcfd2,
Poll, Bcl7c, Gars1, Zfp316, Prrt1, Hoxa4, Stk25, Vps37d, Hnrnph2, Rgs11, Nup98, BC034090, Slc31a1, Hemk2, Sgsm3, Lrrc75b, Kdm8, Ccdc136, Ptov1, B4gat1, Mef2b, Prxl2b, Tmem91, Thra, Rftn2,
Sec24a, Hcfc1r1, Pygo2, Ip6k2, Trank1, Gsdmd, Tmem129, Eva1b, Abhd8, Cdk18, Haus4, Echdc2, Mapk1ip1l, Sirt5, Fbxl15, Chuk, Zfp14, Acbd4, Acap3, Nampt, Tmco4, Lrrc45, Ogg1, Pip4k2b, Pnpla7,
Pgap2, Tsc22d4, Zfp13, Eif3a, Sh2b1, Chchd6, Krabd3, Wdr43, Wdr59, 6430571L13Rik, Fam98c, Dok4, Evl, Snapc2, Rnf44, Mindy4, Haao, Tfap4, Dcakd, Dglucy, Zfp467, Rnf208, Ankrd53, Tmem221, Banp,
Cnpy3, Abhd1, Specc1l, Khk, Mob2, Ccdc88b, Cpeb1, Prx, Ppox, Atxn7l2, Tmem25, Setdb2, Slc68a1, Srp72, Sergef, Ap2a2, Taz, Ctsf, Yjefn3, Tmem8b, Spin2f, Mib2, Gclm, Saxo2, Paxx,
Snupn, Ggt7, Mks1, Pidd1, Nynrin, Hirip3, Slc22a17, Hdac10, Rbm3, Zfp414, Shfl, Il11ra1, Zfp385c, Zfp358, Mast1, Ly6g5c, Tbc1d17, Ldoc1, Rfng, Slc26a6, Abhd14b, Prrt2, Slc27a5, Med22, Bcl7a,
Ift172, Fancg, Numa1, Hmg20b, Tmem9, 3110040N11Rik, Inf2, Serpinb8, Hspa9, Rsad1, Lcat, Selenoi, Ssty2, Flt3l, Psme4, Galt, Ubac1, Gkap1, Zfp523, Prkar1b, Ano8, Tmem116, Traf2, Pop5, Borcs6,
Engase, Mus81, AI837181, Septin1, Itga2b, Psma3, Rex1bd, Mypop, Akip1, Map4k2, Clint1, Srpra, Lamtor4, Crip3, Copa, Mmp23, Hexd, Ndrg3, Map3k10, Gal3st4, Fbxo17, Gpr162, Creb3l4, Fam53b, Ptrh2,
Ppp2r5d, Cdan1, Psmd14, Rad52, Parp10, Xkr4, Cuedc2, Morn4, Map2k1, Gal3st1, Opn1sw, Ankrd16, Nme3, Stk32c, Mrps26, Izumo4, Igip, Rnf220, Tab1, Ccdc154, Mamdc4, Dvl2, Spout1, Cnpy4, Ajm1,
Adamts10, Josd2, Nolc1, Neil1, Tnfsf12, Adamts13, Psmd12, Rnaset2b, Spin2e, Mast3, Zfp2, Ccdc78, Azin2, Msantd2, Mzt2, C1qtnf6, Xrcc1, Tcea2, Rfxank, Ap4b1, Stk36, Amd1, Stkld1, Tnfrsf25, Cbln3,
Dhrs1, Zfp362, Ctps2, Zfp511, Cyhr1, Tubg2, Mrpl43, Tjap1, Stambpl1, Hat1, Mfsd1, Pbxip1, Ap4m1, Hsf4, Me3, Cyp4a31, Acss1, Commd7, Cln3, Ypel4, Zbtb48, Acot8, Mmp11, Mtmr11, Zglp1,
Myo15a, Nars1, Tapbpl, Rhbdl1, Thap2, Nfkbil1, Snorc, Patz1, Fgf17, Tle5, Gng7, Tmed2, Ppp1r3g, Dgkz, Uba7, Syngr1, 1700003E16Rik, Mill2, Zfp182, Lmf2, Slc27a3, Arl3, Gpr108, Ephx2, Cyp4a32,
Pomt1, Bcs1l, Nudt2, Sat2, Cog7, Gfm1, Ran, Ap1g2, Tmem121, Cnnm3, Pitpna, Tbcd, Tmem143, Atp13a3, Ehmt2, Yars1, 1700030K09Rik, Cchcr1, Haus2, Lrrc51, Tmem94, Dnttip2, Cplane2, Kat2a, Rab40c,
Abhd14a, Oaz2, Madd, Psmd7, Hdac11, Tmem161a, Ddx21, Brat1, Odad1, Prmt2, Cnnm2, Spin2g, Coq8b, Atg16l2, Orai3, 2610028H24Rik, Plcd1, Rp9, Amt, Tmem80, Lrsam1, Ccdc30, Fzr1, Nrip2, Mief2,
Ccdc28a, Tmem63a, Zfp90, Aaas, Swi5, Pyroxd2, Zfp341, Htra2, Cers4, Rab40b, Lztr1, Rnaseh2c, Rgl2, Lrp3, Nucleolin, Cdk10, Ankzf1, Hyi, Acox2, Sharpin, Tfeb, Cog4, Slc7a1, Prelid3a, Pspn,
Shf, Nhlrc4, Gdpd3, Smpd3, Cmtm5, Rad54b, Pcsk4, Prmt7, Tmem219, Inpp5e, Phf19, Ccdc102a, Rasgrp2, Man2b2, Armc7, Pla2g6, Sox12, Srd5a1, Nthl1, Klc4, Ing4, Prcd, Zfp428, Osbpl7, Lin7b,
Btbd2, Arfgap3, Tradd, Efs, Snrnp70, Adck5, Fbxo24, Xpo5, Cyp27a1, Myh7b, Rogdi, Xrn2, Selenow, 4933405L10Rik, Zscan26, Nt5m, Hspa1a, Usp21, Snrpn, Czib, Itpkb, E2f3, Rbck1, Grtp1, Osgepl1,
Unc13d, Cbfa2t2, Zfp575, Clk3, Spin2d, Cct2, Tmem106c, Rwdd3, Smim8, Mrpl41, Rpusd3, Gbe1, Crocc, Niban3, Tbkbp1, Qrich2, Gtpbp4, Vkorc1, Zfp691, Dnajc3, Slc35e2, Mtfr1l, Ankrd13b, Usp20, Abtb1,
Plpp7, Spata33, Pagr1a, Fdx2, Rab37, Khdc1c, Dalrd3, Vamp1, Tmem240, Myo15b, Sufu, Tbx19, Cuta, Rrp15, Parp16, Plekhh3, Fcgrt, Lrrc14, Pigq, Dcst2, Ino80e, Napsa, Fam117a, Hdac6, Naa50,
Rinl, Crispld2, Disp1, Tmem79, Cbx7, Tbc1d13, Misp3, Nelfb, Vegfb, Ints3, Fbxo15, Rem1, Mzf1, Cdk20, Tmem39b, Cyp4a10, Khdc1a, Ezh1, Fkbp8, Gspt1, Eda, Actr3, Abca2, Dnase1, Strap,
Traf1, Ppp4r1, Rarres2, Sec23ip, Syp, Apbb3, Tk2, Vill, Tsnaxip1, Cyp4a30b, Zmym3, Trim45, P4htm, Ssh3, Tspoap1, Mpi, Zfp768, Pinlyp, Chlsn

Transcription factor: B020011L13Rik (RIKEN cDNA B020011L13 gene)
